Organism: Homo sapiens
Source: CellMarker 2.0
Tissue: Middle temporal gyrus
Condition: normal

Marker genes (3):
- UNC5B (unc-5 netrin receptor B): experiment (PMID 31435019)
- COL15A1 (collagen type XV alpha 1 chain): experiment (PMID 31435019)
- NOG (noggin): experiment (PMID 31435019)

Cell type: Chandelier cell, Middle temporal gyrus
Cell Ontology: CL:0011005
Papers: Conserved cell types with divergent features in human versus mouse cortex. Nature 2019 (PMID 31435019)
